Organism: Homo sapiens
Source: miEAA, GO Annotations indirect mature

microRNAs (117):
hsa-let-7a-5p, hsa-let-7b-5p, hsa-let-7f-5p, hsa-miR-103a-3p, hsa-miR-106a-5p, hsa-miR-106b-5p, hsa-miR-107, hsa-miR-1227-3p, hsa-miR-1277-5p, hsa-miR-1295b-3p, hsa-miR-1306-5p, hsa-miR-150-5p, hsa-miR-155-5p, hsa-miR-15a-5p, hsa-miR-15b-5p, hsa-miR-16-5p, hsa-miR-17-5p, hsa-miR-186-3p, hsa-miR-1915-3p, hsa-miR-193b-3p, hsa-miR-195-5p, hsa-miR-1976, hsa-miR-205-5p, hsa-miR-2053, hsa-miR-20a-5p,
hsa-miR-20b-5p, hsa-miR-24-3p, hsa-miR-301a-5p, hsa-miR-301b-5p, hsa-miR-302a-3p, hsa-miR-302b-3p, hsa-miR-302c-3p, hsa-miR-302d-3p, hsa-miR-302e, hsa-miR-31-5p, hsa-miR-3161, hsa-miR-335-5p, hsa-miR-3617-5p, hsa-miR-3622a-5p, hsa-miR-3662, hsa-miR-3664-5p, hsa-miR-372-3p, hsa-miR-373-3p, hsa-miR-377-3p, hsa-miR-3910, hsa-miR-410-3p, hsa-miR-412-3p, hsa-miR-424-5p, hsa-miR-4256, hsa-miR-4269,
hsa-miR-4279, hsa-miR-4310, hsa-miR-4438, hsa-miR-4468, hsa-miR-4670-3p, hsa-miR-4693-3p, hsa-miR-4694-3p, hsa-miR-4714-5p, hsa-miR-4715-3p, hsa-miR-4722-3p, hsa-miR-4726-3p, hsa-miR-4731-5p, hsa-miR-4740-3p, hsa-miR-4747-3p, hsa-miR-4750-3p, hsa-miR-4772-3p, hsa-miR-485-3p, hsa-miR-485-5p, hsa-miR-488-5p, hsa-miR-495-3p, hsa-miR-497-5p, hsa-miR-498-5p, hsa-miR-5089-5p, hsa-miR-512-3p, hsa-miR-514a-5p,
hsa-miR-519d-3p, hsa-miR-520a-3p, hsa-miR-520b-3p, hsa-miR-520c-3p, hsa-miR-520d-3p, hsa-miR-520e-3p, hsa-miR-526b-3p, hsa-miR-548aa, hsa-miR-548ap-3p, hsa-miR-548as-3p, hsa-miR-548at-3p, hsa-miR-548ay-3p, hsa-miR-548az-5p, hsa-miR-548t-3p, hsa-miR-548t-5p, hsa-miR-556-3p, hsa-miR-5585-5p, hsa-miR-5589-5p, hsa-miR-5688, hsa-miR-590-3p, hsa-miR-599, hsa-miR-615-3p, hsa-miR-619-5p, hsa-miR-641, hsa-miR-6504-3p,
hsa-miR-6506-5p, hsa-miR-6507-5p, hsa-miR-663a, hsa-miR-6715b-5p, hsa-miR-6727-3p, hsa-miR-6747-3p, hsa-miR-6764-5p, hsa-miR-6767-3p, hsa-miR-6778-3p, hsa-miR-6838-5p, hsa-miR-6840-3p, hsa-miR-7-5p, hsa-miR-7151-3p, hsa-miR-7157-5p, hsa-miR-92a-3p, hsa-miR-93-5p, hsa-miR-935

microRNA set: Golgi disassembly (GO:0090166)
